# GO0007613 memory

Organism: Homo sapiens
Source: miEAA, miRWalk GO mature

microRNAs (52):
hsa-miR-21-5p, hsa-miR-98-5p, hsa-miR-423-5p, hsa-let-7a-5p, hsa-miR-335-5p, hsa-miR-3934-5p, hsa-miR-30c-5p, hsa-miR-652-3p, hsa-miR-155-5p, hsa-miR-215-5p, hsa-miR-126-3p, hsa-miR-744-5p, hsa-miR-1229-3p, hsa-miR-204-5p, hsa-miR-128-3p, hsa-miR-1908-5p, hsa-miR-29a-3p, hsa-miR-504-5p, hsa-let-7c-5p, hsa-miR-10b-5p, hsa-miR-125b-5p, hsa-miR-1260b, hsa-miR-29b-3p, hsa-miR-183-5p, hsa-let-7b-5p,
hsa-miR-132-3p, hsa-miR-181a-5p, hsa-mir-31, hsa-miR-17-5p, hsa-miR-99a-5p, hsa-miR-93-5p, hsa-miR-143-3p, hsa-miR-137-3p, hsa-miR-320a-3p, hsa-miR-484, hsa-miR-26b-5p, hsa-miR-101-3p, hsa-miR-615-3p, hsa-miR-562, hsa-miR-100-5p, hsa-miR-16-5p, hsa-miR-1-3p, hsa-miR-146b-5p, hsa-miR-296-3p, hsa-miR-9-5p, hsa-miR-30b-5p, hsa-miR-92a-3p, hsa-miR-148b-3p, hsa-miR-124-3p, hsa-miR-130b-3p,
hsa-miR-192-5p, hsa-miR-31-5p
